# BCL6B (BCL6B transcription repressor)

Organism: Homo sapiens
Source: ChEA3 tissue library, hematopoietic
Content: genes co-expressed with the factor in samples of this tissue

Co-expressed genes (300):
RP11-294C11.8, H2AC10P, HGFAC, ZNF670, RP11-22C8.1, ZNF569, FGD6, GS1-21A4.2, H4C3, RAP1BP2, NTAN1, ZBED6, PATE1, RP11-65N13.6, GPR45, JMY, CTB-187L3.1, DNMT3B, RP11-551L14.8, FAM193B, CTNNAL1, MICAL3, ZNRF2, FBXL3, RPL39P36,
FAM161A, STMN4, TOP1P1, PRKCH, PCIF1, AAMP, RP11-546B8.5, MRPS16P2, RP11-125A15.3, ARMC3, ACSS1, CTC-352P4.1, OFD1P3Y, NDUFB4P4, OGN, RP11-265D19.6, HNRNPA1P10, DDRGK1, RP11-489M13.3, SCLT1, RP11-24H1.1, MSH2, SLC25A38P1, AC079781.7, STAU1,
SAMD8, RP4-738P11.3, XKR8, AC079199.2, STARD5, RP11-599J14.2, SDHA, PREP, PRKCI, RP11-303G3.9, VRTN, FUZ, RP11-744K17.8, IFT46, ZNF134, RP11-467L13.5, FOXO1B, AL590235.1, DGKA, HSPA14, MTCH2, TXNP1, GIMAP2, RP5-1132H15.3, CTD-2542C24.3,
HMGN2P36, GUCD1, ALK, SNORC, EAPP, HMGN2P19, R3HCC1L, PPIAL4E, MLXIP, CA15P1, MARCKSL1P1, AC011406.2, REPIN1, KCTD4, C8orf76, MCRIP1, PDE6D, GSPT2, FBXW11, SUMO2P6, REP15, RP3-334F4.2, SUMO2P10, RPS18P9, MSMP,
EDEM1, BCL2L13, INHBC, WDR82P1, PARP1P1, RBM12, STK24P1, AP2M1, SAXO6, LRRC8A, PPIAP23, BNIP3P17, KMT2B, SAP18, SCAND1, LYPLAL1, NCAPG, UBE2L4, CTC-412M14.6, ZGLP1, CRACR2A, DCAF1, CLEC2D, LINC00680, RPS26P54,
IGSF21, GS1-114I9.3, CH507-152C13.4, ASF1B, CKAP2, RP11-274B21.12, SLC25A24, LIPT1, PMFBP1, RPL23AP14, RRM2B, HMGN2P3, RLBP1, RP11-368M16.5, FBXO44, ANLN, RP1-272E8.1, ADAMTS17, CHCHD5, CCN3, COX16, SUMO2P20, BMS1P10, RFXANK, SGCA,
HMGB1, NAA16, TP53BP2, RP4-781L3.1, ZNF675, B3GNT8, CNOT4, NPM1P4, CEP170P1, CRELD2, PELI1, PIP5KL1, RP11-158D2.1, MEIS3, RP11-574M7.2, WTAP, RPL23AP96, PI4K2B, RP11-40C6.2, LIPC, MCM7, NR3C1, AFG3L2P1, RP11-548K12.2, RDX,
AC013262.1, MTCO1P3, PMPCB, HMGN2P38, BRPF3, ZNF557, ARPP21, IGLL3P, CTD-2006C1.10, AKR1C6P, MEAF6, FOXO1, SPRED2, GNA13, RPL7P52, PSMG2, AC008074.1, RP11-342F17.2, DCK, SDE2, HMGN2P7, DNAJC25-GNG10, LY6G6E, C1QTNF2, MZT1,
SETSIP, PFDN1, EXTL2P1, DPPA3, RP11-379B18.1, CYCSP34, KCTD10, RIOX1, GAPDHP52, SLC38A7, RPL7AP14, ATG12, RPSAP57, IDH3A, AGO3, TRBJ2-4, SCARB1, OTUD3, TNS3, SDHCP4, TIA1, CLN8, RP11-274B21.3, PHGDH, MEI4,
CNN3, CPNE5, AKAP12, TNRC6C, OFD1, SDHAP2, RPL23P4, F3, RNF216, ATP1B4, STN1, EBLN2, IQGAP3, RP3-509I19.6, SREK1, RP11-745A24.2, FSTL4, TEX13D, PKN2, SMDT1, SDHAP1, MFAP4, HMGN2, RPL7AP38, SMIM14,
RP11-775J23.2, HMGB3P27, NPIPA5, HMGB3P12, RP11-242C24.2, GTF2IRD2P1, KIF19, RP11-545E8.1, POM121C, TAOK1, ARB2BP, MBNL3, OR7A19P, BCR, CLEC14A, RP11-10L12.2, TAPBPL, BSDC1, MASTL, PARP4P3, CEP72, RRM2, ETAA1, LYSMD1, RPL37AP1,
SMIM20, NUP155, CDCA3, CKMT2, TAL2, TPTE2P4, RP11-83J16.3, FAM8A6P, SLC13A1, CYTH3, DNM1P28, PDIA6, RP11-382B18.6, GP5, MORF4L1P1, DNM1P49, CTD-2027I19.2, SMCO4, RPS10P16, CENPM, RPL21P122, NCBP2AS2, CYCSP51, RDH8, PALM
